Organism: Schizosaccharomyces pombe
Source: Gene Ontology annotations
Aspect: biological process
Evidence codes: IDA direct assay

Genes annotated directly (1):
- aps1 (diadenosine 5',5'''-p1,p6-hexaphosphate hydrolase Aps1): involved in, IDA PMID:10090752

GO term: adenosine 5'-(hexahydrogen pentaphosphate) catabolic process
The chemical reactions and pathways resulting in the breakdown of adenosine 5'-(hexahydrogen pentaphosphate).
Identifier: GO:1901911
Synonyms: adenosine 5'-(hexahydrogen pentaphosphate) breakdown; adenosine 5'-(hexahydrogen pentaphosphate) catabolism; adenosine 5'-(hexahydrogen pentaphosphate) degradation
Parent terms: is a purine ribonucleotide catabolic process
